N-sulfoglucosamine-3-sulfatase activity
Gallus gallus, Gene Ontology annotations

Catalysis of the hydrolysis of the 3-sulfate groups of the N-sulfo-D-glucosamine 3-O-sulfate units of heparin.

Identifier: GO:0033889
Parent terms: is a sulfuric ester hydrolase activity
Aspect: molecular function
Evidence codes: IEA electronic annotation

Genes annotated directly (1):
- ARSG (arylsulfatase G): enables, IEA
